tetrahydrofolylpolyglutamate biosynthetic process
Macaca mulatta, Gene Ontology annotations

The chemical reactions and pathways resulting in the formation of tetrahydrofolylpolyglutamate, a folate derivative comprising tetrahydrofolate attached to a chain of glutamate residues.

Identifier: GO:0046901
Synonyms: tetrahydrofolate polyglutamylation; tetrahydrofolyl-[Glu](n) biosynthesis; tetrahydrofolyl-[Glu](n) biosynthetic process; tetrahydrofolylpolyglutamate anabolism; tetrahydrofolylpolyglutamate biosynthesis; tetrahydrofolylpolyglutamate formation
Parent terms: is a folic acid-containing compound biosynthetic process; is a tetrahydrofolylpolyglutamate metabolic process
Aspect: biological process
Evidence codes: IBA biological aspect of ancestor; IEA electronic annotation

Genes annotated directly (1):
- FPGS (folylpolyglutamate synthase): involved in, IBA; IEA
